negative regulation of extracellular matrix assembly
Macaca mulatta, Gene Ontology annotations

Any process that stops, prevents or reduces the frequency, rate or extent of extracellular matrix assembly.

Identifier: GO:1901202
Synonyms: down regulation of extracellular matrix assembly; down-regulation of extracellular matrix assembly; downregulation of extracellular matrix assembly
Parent terms: is a regulation of extracellular matrix assembly; is a negative regulation of extracellular matrix organization
Regulates: negatively regulates extracellular matrix assembly
Aspect: biological process
Evidence codes: IEA electronic annotation

Genes annotated directly (1):
- TGFBR3 (transforming growth factor beta receptor 3): involved in, IEA
